Gene set: Lipid particles composition
Species: Homo sapiens
Database: Harmonizome dataset WikiPathways Pathways 2024
Link: https://www.wikipathways.org/pathways/WP3601.html
Set type: pathway
Association: protein-pathway associations from curated pathways
Measurement: association by literature curation

Genes (10):
APOC3, APOA1, CETP, APOE, LDLR, LPL, APOC2, LCAT, APOA2, APOB
